Relations of Homo sapiens SLC19A3 in MSigDB transcription factor motif sets, through Pathway Commons

SLC19A3 has its expression controlled by CEBPB; POU2F1.